Organism: Homo sapiens
Source: Harmonizome dataset GeneSigDB Published Gene Signatures
Set type: PubMedID
Association: gene-PubMedID associations by PubMedID of publication reporting gene signature
Measurement: association by data aggregation

Genes (81):
ACSL3 AURKAIP1 B4GALT7 C1QTNF3 CBX6 CDK11A CEP170P1 CHD1 CTAG2 CYTH2 DENND4C DGCR6L DRC11 DUSP4 DUSP6 ERI3 FAHD2A FBXL18 FBXO2 FBXO42 FKBPL FOXRED2 HMGCL HMGN2 HMGN2P3
IGF2BP3 INTS1 IQCE IRS2 IVNS1ABP KIF22 KLF7 KRAS LANCL2 LDLR MAFF MCL1 MED18 MGAT5 MRM2 MRPL2 MTMR11 MVK NCAPH2 NDUFS6 NUDC NXPH4 OGDH PAGR1 PARK7
PBRM1 PEX10 PIK3R2 PPCS PPIE PPIL2 PRKCSH RAB36 RAB5A RCC1 RER1 RHD RHOB RO60 SIRT1 SLC52A1 SLC6A14 SMPDL3A SNORD33 SNRPD3 STK24 TCIM TOP1 TRAPPC3 TREX1
UBE2D4 USP2 WASHC4 WRAP73 ZC3H13 ZNF667

Gene list: 19525976-SuppTable5b
Study: PMID:19525976
Link: http://genesigdb.org/genesigdb/signaturedetail.jsp?signatureId=19525976-SuppTable5b
